microRNA set: positive regulation of CD8-positive alpha-beta T cell activation
Species: Mus musculus
Database: miEAA, miRPathDB GO Biological process mature

microRNAs (6):
mmu-miR-148a-3p, mmu-miR-148b-3p, mmu-miR-152-3p, mmu-miR-1960, mmu-miR-378a-3p, mmu-miR-509-5p
